SLC20A2 (Homo sapiens): relations recorded in curated interaction databases

SLC20A2 interacts with AIFM1 (IntAct/BioGRID) [PMID 28514442]; ARF6 (BioGRID) [PMID 34079125]; ARMC6 (IntAct/BioGRID) [PMID 28514442, 33961781]; B3GAT1 (BioGRID) [PMID 34079125]; BMI1 (IntAct) [PMID 34316702]; CCR5 (IntAct/BioGRID) [PMID 28298427]; CDC42 (BioGRID) [PMID 31871319]; CFTR (IntAct) [PMID 36012204]; CLDN4 (BioGRID) [PMID 36237976]; FURIN (BioGRID) [PMID 33961781]; GGT5 (IntAct/BioGRID) [PMID 28514442, 33961781]; GJD3 (BioGRID) [PMID 34079125]; HAVCR2 (IntAct/BioGRID) [PMID 28514442, 33961781]; HRAS (BioGRID) [PMID 30639242]; KCNE3 (BioGRID) [PMID 33961781]; KCNJ2 (IntAct) [PMID 32541000]; KCNK3 (IntAct) [PMID 36012204]; KRAS (BioGRID) [PMID 30639242, 34079125]; LAMP1 (IntAct/BioGRID) [PMID 29568061, 34079125]; LAMP2 (BioGRID) [PMID 34079125]; LAMP3 (BioGRID) [PMID 34079125]; LAMTOR1 (BioGRID) [PMID 34079125]; LYN (BioGRID) [PMID 34079125]; MARCKS (BioGRID) [PMID 34079125]; MOV10 (BioGRID) [PMID 22658674].
SLC20A2 interacts with NRSN1 (BioGRID) [PMID 33961781]; NTRK2 (IntAct/BioGRID) [PMID 35384245]; NXF1 (BioGRID) [PMID 22658674]; OPRL1 (BioGRID) [PMID 33961781]; PRKN (BioGRID) [PMID 35256949]; PTGFR (IntAct/BioGRID) [PMID 26186194, 28514442, 33961781]; PTH2R (BioGRID) [PMID 33961781]; RAB11A (BioGRID) [PMID 34079125]; RAB2A (BioGRID) [PMID 34079125]; RAB35 (BioGRID) [PMID 34079125]; RAB4A (BioGRID) [PMID 34079125]; RAB5A (BioGRID) [PMID 34079125]; RAB5C (BioGRID) [PMID 34079125]; RAB9A (BioGRID) [PMID 34079125]; RAC1 (BioGRID) [PMID 31871319]; RAC2 (BioGRID) [PMID 31871319]; RAC3 (BioGRID) [PMID 31871319]; RHOA (BioGRID) [PMID 31871319]; RHOB (BioGRID) [PMID 31871319, 34079125]; RHOC (BioGRID) [PMID 31871319]; RHOD (BioGRID) [PMID 31871319]; RHOF (BioGRID) [PMID 31871319]; RHOG (BioGRID) [PMID 31871319]; RHOH (BioGRID) [PMID 31871319]; RHOJ (BioGRID) [PMID 31871319].
SLC20A2 interacts with RHOQ (BioGRID) [PMID 31871319]; RHOU (BioGRID) [PMID 31871319]; RND2 (BioGRID) [PMID 31871319]; RNF149 (BioGRID) [PMID 33961781]; SLC20A1 (IntAct/BioGRID) [PMID 28514442, 33961781]; SLC22A2 (BioGRID) [PMID 33961781]; SLC22A6 (IntAct/BioGRID) [PMID 28514442, 33961781]; SLC31A2 (BioGRID) [PMID 33961781]; SPAG6 (BioGRID) [PMID 33961781]; STX4 (BioGRID) [PMID 34079125]; STX7 (BioGRID) [PMID 34079125]; SYP (IntAct/BioGRID) [PMID 28514442, 33961781]; TGOLN2 (IntAct/BioGRID) [PMID 29568061]; TMEM17 (IntAct/BioGRID) [PMID 26638075]; TMEM216 (IntAct/BioGRID) [PMID 26638075]; TOR1AIP2 (IntAct/BioGRID) [PMID 28514442, 33961781]; TRIM25 (BioGRID) [PMID 29117863]; ZFPL1 (BioGRID) [PMID 34079125].